LCE2C (Homo sapiens): relations recorded in curated interaction databases

LCE2C interacts with ADAMTSL4 (IntAct/BioGRID) [PMID 32296183]; ALPP (IntAct/BioGRID) [PMID 32296183]; BAG5 (IntAct) [PMID 32296183]; C1orf94 (IntAct/BioGRID) [PMID 32296183]; CATSPER1 (IntAct/BioGRID) [PMID 32296183]; CCDC125 (IntAct/BioGRID) [PMID 32296183]; CHIC2 (IntAct/BioGRID) [PMID 32296183]; CRCT1 (IntAct/BioGRID) [PMID 32296183]; CREB5 (IntAct/BioGRID) [PMID 32296183]; CYP21A2 (IntAct/BioGRID) [PMID 32296183]; CYSRT1 (IntAct/BioGRID) [PMID 32296183]; EFEMP1 (IntAct/BioGRID) [PMID 32296183]; EFEMP2 (IntAct/BioGRID) [PMID 32296183]; EFNA3 (IntAct/BioGRID) [PMID 32296183]; FAM221B (IntAct/BioGRID) [PMID 32296183]; HOXA1 (IntAct/BioGRID) [PMID 32296183]; KRTAP1-1 (IntAct/BioGRID) [PMID 32296183]; KRTAP1-3 (IntAct/BioGRID) [PMID 32296183]; KRTAP10-1 (BioGRID) [PMID 32296183]; KRTAP10-10 (IntAct/BioGRID) [PMID 32296183]; KRTAP10-5 (IntAct/BioGRID) [PMID 32296183]; KRTAP10-6 (IntAct/BioGRID) [PMID 32296183]; KRTAP10-7 (IntAct/BioGRID) [PMID 32296183]; KRTAP10-8 (IntAct/BioGRID) [PMID 32296183]; KRTAP10-9 (IntAct/BioGRID) [PMID 32296183].
LCE2C interacts with KRTAP12-1 (IntAct/BioGRID) [PMID 32296183]; KRTAP12-3 (IntAct/BioGRID) [PMID 32296183]; KRTAP12-4 (IntAct/BioGRID) [PMID 32296183]; KRTAP17-1 (IntAct/BioGRID) [PMID 32296183]; KRTAP2-3 (BioGRID) [PMID 32296183]; KRTAP2-4 (IntAct/BioGRID) [PMID 32296183]; KRTAP4-11 (IntAct/BioGRID) [PMID 32296183]; KRTAP4-12 (IntAct/BioGRID) [PMID 32296183]; KRTAP4-2 (IntAct/BioGRID) [PMID 32296183]; KRTAP4-4 (IntAct/BioGRID) [PMID 32296183]; KRTAP4-5 (IntAct/BioGRID) [PMID 32296183]; KRTAP5-11 (IntAct/BioGRID) [PMID 32296183]; KRTAP5-2 (IntAct/BioGRID) [PMID 32296183]; KRTAP5-3 (IntAct/BioGRID) [PMID 32296183]; KRTAP5-4 (IntAct/BioGRID) [PMID 32296183]; KRTAP5-6 (IntAct/BioGRID) [PMID 32296183]; KRTAP5-7 (IntAct/BioGRID) [PMID 32296183]; KRTAP5-9 (IntAct/BioGRID) [PMID 32296183]; KRTAP6-3 (BioGRID) [PMID 32296183]; KRTAP9-2 (IntAct/BioGRID) [PMID 32296183]; KRTAP9-3 (IntAct/BioGRID) [PMID 32296183]; KRTAP9-8 (IntAct/BioGRID) [PMID 32296183]; LCE1A (IntAct/BioGRID) [PMID 32296183]; LCE1B (IntAct/BioGRID) [PMID 32296183]; LCE1C (IntAct/BioGRID) [PMID 32296183].
LCE2C interacts with LCE1D (IntAct/BioGRID) [PMID 32296183]; LCE1E (IntAct/BioGRID) [PMID 32296183]; LCE1F (IntAct/BioGRID) [PMID 32296183]; LCE2A (IntAct/BioGRID) [PMID 32296183]; LCE2B (IntAct/BioGRID) [PMID 32296183]; LCE2D (IntAct/BioGRID) [PMID 32296183]; LCE3A (IntAct/BioGRID) [PMID 32296183]; LCE3B (IntAct/BioGRID) [PMID 32296183]; LCE3D (IntAct/BioGRID) [PMID 32296183]; LCE4A (IntAct/BioGRID) [PMID 32296183]; LCE5A (IntAct/BioGRID) [PMID 32296183]; MACO1 (IntAct/BioGRID) [PMID 32296183]; NBPF19 (BioGRID) [PMID 32296183]; NECTIN2 (IntAct/BioGRID) [PMID 32296183]; NOTCH2NLA (BioGRID) [PMID 32296183]; NOTCH2NLC (IntAct) [PMID 32296183]; NTAQ1 (IntAct/BioGRID) [PMID 32296183]; NUFIP2 (IntAct/BioGRID) [PMID 32296183]; OTX1 (IntAct/BioGRID) [PMID 32296183]; PCSK5 (IntAct/BioGRID) [PMID 32296183]; PIAS2 (IntAct/BioGRID) [PMID 32296183]; PTPMT1 (IntAct/BioGRID) [PMID 32296183]; RGS17 (IntAct/BioGRID) [PMID 32296183]; RGS20 (IntAct/BioGRID) [PMID 32296183]; RNF4 (IntAct/BioGRID) [PMID 32296183].
LCE2C interacts with SLC39A7 (IntAct/BioGRID) [PMID 32296183]; SMCP (IntAct/BioGRID) [PMID 32296183]; SPRY1 (IntAct/BioGRID) [PMID 32296183]; STRA6 (IntAct) [PMID 32296183]; TACSTD2 (IntAct) [PMID 32296183]; TAP1 (IntAct/BioGRID) [PMID 32296183]; TGFB1 (IntAct/BioGRID) [PMID 32296183]; TM7SF2 (IntAct/BioGRID) [PMID 32296183]; TRIM42 (IntAct/BioGRID) [PMID 32296183]; UBE2I (BioGRID) [PMID 32296183]; VASN (IntAct/BioGRID) [PMID 32296183]; VWC2 (IntAct/BioGRID) [PMID 32296183]; XAGE3 (IntAct/BioGRID) [PMID 32296183].